anterior visceral endoderm
Mus musculus, Alliance of Genome Resources curated wild-type expression

Identifier: EMAPA:36068
Parent terms: part of primitive endoderm
Aspect: anatomical structure

Genes expressed here (39):
- Shisa2 (shisa family member 2): (TS08, RNA in situ) PMID:21553379; (TS08, RNA in situ) PMID:16773659; 4 more
- Cfc1 (cryptic, EGF-CFC family member 1): (TS08, RNA in situ) PMID:20346354; (TS09, RNA in situ) PMID:20346354
- Otx2 (orthodenticle homeobox 2): (TS10, immunohistochemistry) PMID:23824574; (TS08, immunohistochemistry) PMID:27292645; 13 more
- Porcn (porcupine O-acyltransferase): (TS09, RNA in situ) PMID:21554866
- Tes (testin LIM domain protein): (TS08, RNA in situ) PMID:17937400; (TS08, knock-in reporter) PMID:17937400
- Cer1 (cerberus 1, DAN family BMP antagonist): (TS09, RNA in situ) PMID:11412024; (TS09, RNA in situ) PMID:21069829; 31 more
- Sox17 (SRY (sex determining region Y)-box 17): (TS09, immunohistochemistry) PMID:23824574
- Amot (angiomotin): (TS09, RNA in situ) PMID:10328927
- Pkdcc (protein kinase domain containing, cytoplasmic): (TS11, knock-in reporter) PMID:19465597; (TS11, RNA in situ) PMID:19465597; 4 more
- Lhx1 (LIM homeobox protein 1): (TS10, RNA in situ) PMID:10864462; (TS10, RNA in situ) PMID:10882526; 17 more
- Emb (embigin): (TS10, RNA in situ) PMID:10328927
- Aggf1 (angiogenic factor with G patch and FHA domains 1): (TS09, RNA in situ) PMID:14613977
- Celsr1 (cadherin, EGF LAG seven-pass G-type receptor 1): (TS11, RNA in situ) PMID:17937400; (TS09, RNA in situ) PMID:17937400
- Fzd5 (frizzled class receptor 5): (TS09, RNA in situ) PMID:17576136; (TS10, RNA in situ) PMID:17576136
- T (brachyury, T-box transcription factor T): (TS10, immunohistochemistry) PMID:16545989
- Sfrp5 (secreted frizzled-related sequence protein 5): (TS09, RNA in situ) PMID:12972006
- Tox3 (TOX high mobility group box family member 3): (TS09, immunohistochemistry) PMID:36626872; (TS07, immunohistochemistry) PMID:36626872
- Eras (ES cell-expressed Ras): (TS11, RNA in situ) PMID:26269429
- Bmp2 (bone morphogenetic protein 2): (TS11, RNA in situ) PMID:27026076
- Dkk1 (dickkopf WNT signaling pathway inhibitor 1): (TS08, RNA in situ) PMID:17127040; (TS09, knock-in reporter) PMID:17481602; 11 more
- Gsc (goosecoid homeobox): (TS10, RNA in situ) PMID:9431803
- Fzd8 (frizzled class receptor 8): (TS10, RNA in situ) PMID:15261835; (TS09, RNA in situ) PMID:15261835; 2 more
- Gpc4 (glypican 4): (TS09, RNA in situ) PMID:17107664; (TS10, RNA in situ) PMID:17107664
- Fgf8 (fibroblast growth factor 8): (TS09, RNA in situ) PMID:11960706
- Smim14 (small integral membrane protein 14): (TS08, RNA in situ) PMID:21553379; (TS09, RNA in situ) PMID:21553379
- Hhex (hematopoietically expressed homeobox): (TS07, RNA in situ) PMID:22698281; (TS09, RNA in situ) PMID:10985852; 15 more
- Furin (furin, paired basic amino acid cleaving enzyme): (TS11, RNA in situ) PMID:9811571
- Eomes (eomesodermin): (TS09, knock-in reporter) PMID:19830823; (TS10, RNA in situ) PMID:10330500; 4 more
- Chst15 (carbohydrate sulfotransferase 15): (TS10, RNA in situ) PMID:17051481; (TS09, RNA in situ) PMID:21553379; 2 more
- Cdh1 (cadherin 1): (TS09, immunohistochemistry) PMID:23824574
- Foxa2 (forkhead box A2): (TS09, RNA in situ) PMID:11566865; (TS09, RNA in situ) PMID:10985852; 8 more
- Cnbp (cellular nucleic acid binding protein): (TS11, immunohistochemistry) PMID:12706888
- Flrt3 (fibronectin leucine rich transmembrane protein 3): (TS08, RNA in situ) PMID:18448090; (TS09, knock-in reporter) PMID:18448090; 4 more
- Hesx1 (homeobox gene expressed in ES cells): (TS11, RNA in situ) PMID:10452853; (TS11, RNA in situ) PMID:27026076; 5 more
- Flrt2 (fibronectin leucine rich transmembrane protein 2): (TS11, RNA in situ) PMID:18448090
- Ctnnb1 (catenin beta 1): (TS09, immunohistochemistry) PMID:23824574
- Lefty1 (left right determination factor 1): (TS10, RNA in situ) PMID:10603343; (TS09, immunohistochemistry) PMID:25480920; 8 more
- Nuak1 (NUAK family, SNF1-like kinase, 1): (TS11, knock-in reporter) PMID:16715502
- Mixl1 (Mix paired-like homeobox): (TS08, RNA in situ) PMID:11084649
